RMDN3
Homo sapiens, miEAA, NPInter mature

microRNAs (25):
- hsa-miR-129-5p
- hsa-miR-132-3p
- hsa-miR-190a-5p
- hsa-miR-190b-5p
- hsa-miR-193b-3p
- hsa-miR-202-3p
- hsa-miR-212-5p
- hsa-miR-328-3p
- hsa-miR-361-3p
- hsa-miR-362-5p
- hsa-miR-455-3p
- hsa-miR-4735-5p
- hsa-miR-485-3p
- hsa-miR-488-3p
- hsa-miR-494-3p
- hsa-miR-495-3p
- hsa-miR-500b-5p
- hsa-miR-505-3p
- hsa-miR-532-3p
- hsa-miR-542-3p
- hsa-miR-5688
- hsa-miR-670-5p
- hsa-miR-6884-5p
- hsa-miR-877-3p
- hsa-miR-9-5p
